Organism: Mus musculus
Source: Enrichr library WikiPathways 2016
Set type: genes taking part in a curated pathway
Resource: http://www.wikipathways.org/index.php/Download_Pathways

Genes (76):
Ackr1, Ccr10, Adgre5, Adgrf4, Adgrg1, Adora1, Adora3, Adrb1, Adrb2, Calcr, Casr, Ccr7, Celsr1, Celsr2, Celsr3, Cnr1, Cysltr1, Drd1, Drd2, Drd5, Ednra, Fzd1, Fzd2, Fzd5, Fzd7,
Fzd9, Gabbr1, Ghsr, Gpr132, Gpr143, Gpr146, Gpr162, Gpr34, Gpr37l1, Gpr39, Gpr83, Gpr84, Gpr88, Grm1, Htr1a, Htr1d, Irx6, Ltb4r2, Mc4r, Mtnr1b, Oprk1, Oprl1, Oprm1, Or1a1, Or1d2,
Or1j1, Or1m1, Or2ag2, Or2b6, Or2t1, Or2v1, Or2w1, Or3a1, OR3A2, Or4b1, Or6a2, OR7A17, OR7A5, Or8d1, Prokr1, Pth2r, Rrh, S1pr1, S1pr2, S1pr5, Smo, Sstr5, Tacr3, Tas1r1, Vipr1,
Xcr1

Gene list: GPCRs, Other Mus musculus WP41
